PMC3064559__F3
Homo sapiens, Harmonizome dataset PFOCR Pathway Figure Associations 2024

Interconnectivity of signaling pathways emanating from TLRs and TACI (Pathway Figure Optical Character Recognition, )

Study: PMC3064559
Link: https://pfocr.wikipathways.org/figures/PMC3064559__F3.html
Set type: pathway
Association: protein-pathway associations extracted from figures in published literature
Measurement: association by literature curation

Genes (7):
AICDA, IRAK1, IRAK4, MYD88, TRAF2, TRAF5, TRAF6
